Organism: Gallus gallus
Source: Gene Ontology annotations
Aspect: molecular function
Evidence codes: IBA biological aspect of ancestor; IDA direct assay; IEA electronic annotation

Genes annotated directly (2):
- ANO6 (anoctamin 6): enables, IBA; IEA
- NTRK2 (neurotrophic receptor tyrosine kinase 2): enables, IDA (occurs in anteroventral cochlear nucleus) PMID:23035107

Genes annotated directly: enables, IEA (7):
- CALHM3 (calcium homeostasis modulator 3)
- KCNQ3
- CALHM1 (calcium homeostasis modulator 1)
- TMEM37 (transmembrane protein 37)
- CACNA1H
- KCNQ2
- VDAC2 (voltage dependent anion channel 2)

Further genes annotated to more specific terms (135):
HCN3, KCNQ1, SNAP25, CACNG4, KCNK2, KCNJ11, KCND3, TMEM87B, CACNG3, GRIN1, LOC429785, KCNE3, GRIN3A, GRIN2C, KCNIP2, TMEM43, KCNJ4, LOC107055327, LRRC55, KCNJ5, KCNK3, A0A3Q2UC75, KCNAB2, LOC107050029, KCNK17,
LOC428244, KCNE1, CACNA2D1, VDAC3, CACHD1, KCNH5, KCNC2, KCNF1, CACNA1A, KCNG3, KCNC1, A0A8V0XEZ3, KCNH1, CACNA1E, KCNS1, KCNA6, CACNA1B, KCNS2, CLCN1, KCNG4, CACNG1, KCNG1, CLCN4, HVCN1, ANXA2,
GRM7, CACNA1C, VDAC1, KCNK4, CACNA1D, KCNK7, KCNAB1, GRIN3B, CACNA2D2, KCNN1, KCNS3, A0A8V0ZVR1, HCN1, KCNMA1, CACNB2, GPHRB, CNGA2, CNGA3, CACNA1F, KCNV1, KCNJ6, KCND2, CACNA1S, CACNG2, KCNE4,
KCNJ1, CACNA1I, LRRC26, KCNK5, KCNA4, KCNH8, KCNK12, ANO1, A0A8V1A1B4, A0A8V0YJ84, KCNN3, CACNA1G, KCNT2, KCNJ15, LRRC52, KCNJ2, KCNJ12, KCNH6, CACNB1, CLCN5, NCS1, TPCN2, KCNJ3, KCNJ16, KCNQ5,
KCNE5, KCNK18, KCNT1, KCNH7, KCNA3, A0A8V0YMA3, KCNV2, KCNC4, KCNG2, TMC1, KCNJ8, KCNQ4, GRIN2A, KCNK9, KCNB2, KCNA2, TMC2, KCNK16, KCNE2, CACNB4, HCN2, KCNB1, CLCN2, KCNJ13, A0A8V1A2M7,
CLCN6, CACNA2D3, KCNA1, HCN4, GRIN2B, KCNH2, KCNK13, KCNA10, CLCNKB, KCNK10

GO term: voltage-gated monoatomic ion channel activity
Enables the transmembrane transfer of an ion by a voltage-gated channel. An ion is an atom or group of atoms carrying an electric charge by virtue of having gained or lost one or more electrons. A voltage-gated channel is a channel whose open state is dependent on the voltage across the membrane in which it is embedded.
Identifier: GO:0005244
Synonyms: voltage gated ion channel activity; voltage-dependent ion channel activity
Parent terms: is a monoatomic ion channel activity; is a voltage-gated channel activity
Child terms with annotated genes: NMDA glutamate receptor activity (6); voltage-gated monoatomic anion channel activity (15); voltage-gated monoatomic cation channel activity (120); voltage-gated monoatomic ion channel activity involved in regulation of presynaptic membrane potential (2); voltage-gated monoatomic ion channel activity involved in regulation of postsynaptic membrane potential (2)
